Gene set: HCC1395_BREAST
Species: Homo sapiens
Database: Harmonizome dataset CCLE Cell Line Proteomics
Description: Breast Invasive Ductal Carcinoma cell line (Cancer Cell Line Encyclopedia)
Link: https://depmap.org/portal/cell_line/HCC1395_BREAST
Set type: cell line
Association: gene-cell line associations by differential expression of genes across cell lines
Measurement: protein expression by mass spectrometry

Genes (311):
NMNAT3, LIG4, EHHADH, MT2A, ACAP1, ARID3B, ENDOG, ALG3, CWF19L1, RHOBTB3, NDUFB2, SLC6A2, MFN1, PFDN4, GPSM2, ATG4A, AREG, YOD1, IVD, KPNA3, LIN7A, RNF2, SLC66A2, FBXO6, CHM,
DGKE, TLE1, DUS3L, TPRN, KCTD12, ERP44, RIN2, CDC42EP1, FAM117B, AFDN, DGUOK, S100A4, AKT3, NBL1, ATAD3C, SLC38A1, SP2, BROX, AMPH, ICAM1, ACTR3, LGALS3, RFX7, DIAPH2, SLC18A1,
MCAT, TIAM2, ECPAS, HAUS7, PLEKHA7, LZTS1, PRKAR1A, BCLAF1, PPIC, OLA1, CXCR4, DUSP4, TTC39B, RPP14, DHRS13, FILIP1L, SPINT1, AP3M1, MRFAP1, CAMK2G, GAS2L1, LRSAM1, LONP1, TEAD1, LOX,
GORASP1, SERPINB9, YTHDF3, IBA57, VAPA, RMC1, CD276, PDHA1, UBASH3A, POLR3F, AGGF1, UTP6, TRERF1, ATG13, CARMIL2, SLC4A2, ATXN7L3B, ARRB1, FLOT2, RETREG2, SPIN2B, NELL2, CLCN2, PSMB6, DNAJC9,
NUP50, CSRP3, EDRF1, LIMA1, RIDA, GPHRB, CPVL, GOLPH3, RWDD4, MCTP2, PLAUR, EFNB1, BSCL2, APAF1, NOP16, TMOD3, CDT1, HLA-C, RAB29, ZNF580, SCIN, SERGEF, LIFR, NIPSNAP3B, SEC24D,
TP63, TMPPE, CKAP2, DNAJA2, COX4I1, GOLGA7, PPP2R5B, ANAPC10, SLC25A29, MINDY1, SPRED2, CYBC1, SAP30BP, SEC23IP, BOLA1, TTI2, LRATD1, PPM1A, TENM2, RCSD1, KRT18, IPO5, SIGIRR, SERPINB6, MIS18BP1,
PDCD6, ABLIM3, SUGT1, MCEE, ARL13B, ARHGAP8, CPE, PLIN4, EIF4H, ATF7IP, ISCU, NPRL2, GTPBP3, SPTLC2, MAGED2, CIAO3, ORAI1, RALBP1, EPHA5, CBR1, THOC2, LARP4B, CTSV, SSRP1, NEDD4,
SENP1, POLR2J, APOH, OBI1, CEP89, ATG5, CNOT1, RASSF5, ELK1, SMARCA4, ZSCAN21, GPRIN3, AAAS, SMCHD1, MYL4, PPP1R1B, FUS, CPLX1, SLX4, ARF6, ARSL, DNAH3, DENND1A, DAG1, MFSD6,
EIF2B5, CPAP, ATP8A1, CDK5RAP3, PSMD3, FNTA, SORBS2, ADCY5, GGT1, STK24, TRIP4, EML5, GDPGP1, TTC7A, RPS19, EIF2S1, HERC5, NCALD, RBM26, NR2F6, MRPL3, CLIC5, CGN, RPL27A, UTP14A,
WRAP53, ATP6V1E1, DFFA, PROM2, RPL10A, CLGN, CDCA3, DBT, VPS37C, ISOC1, ACP2, HTATSF1, CLDN6, RGS14, PTPRS, SNX2, SUCLG1, ZNF106, PEX26, NDFIP1, TRMT10C, CRABP1, TYK2, PLEKHG3, IFT38,
CCDC88A, EIF4A1, TDRD7, RSRC2, PRELID1, PHACTR2, LRRC57, CCNK, AKAP11, PAFAH1B1, STN1, TAF15, MPHOSPH6, HCRT, MIER1, PCMT1, ELP6, SORT1, RPLP2, KDM4B, PSD3, SNRNP70, SH3BP5L, CPLX2, PHIP,
WNK1, ABHD12, NOA1, MLF2, YPEL5, MLPH, SMYD4, YBX3, CNST, USP8, SFMBT1, MYORG, RBMX2, HM13, LRRC7, HNMT, BOLA3, PTPN11, FBL, GEMIN2, DCD, PPP1R15B, RAB13, BORCS7, CRYBG3,
AASS, HDGFL3, AFP, CNNM4, CENPP, HSD11B2, PRKAB2, LRMDA, GUK1, OSTC, KIFC1
